# cardiofaciocutaneous syndrome 1

Organism: Drosophila melanogaster
Source: Alliance of Genome Resources disease annotations
Evidence codes: IEA electronic annotation

A cardiofaciocutaneous syndrome that has material basis in heterozygous mutation in the BRAF gene on chromosome 7q34.

Associated genes (1):
- Raf (Raf oncogene): implicated via orthology, IEA based on BRAF (Hsa)

Identifier: DOID:0111460
Synonyms: CFC1
Parent terms: is a autosomal dominant disease; is a cardiofaciocutaneous syndrome
